# negative regulation of gliogenesis

Organism: Canis lupus familiaris
Source: Gene Ontology annotations
Aspect: biological process
Evidence codes: IEA electronic annotation

Any process that stops, prevents, or reduces the frequency, rate or extent of gliogenesis, the formation of mature glia.

Genes annotated directly (1):
- ATOH1 (atonal bHLH transcription factor 1): involved in, IEA

Further genes annotated to more specific terms (9):
- CNTFR (ciliary neurotrophic factor receptor)
- DAAM2 (dishevelled associated activator of morphogenesis 2)
- F2 (coagulation factor II, thrombin)
- HES5 (hes family bHLH transcription factor 5)
- NOG (noggin)
- NOTCH1 (notch receptor 1)
- NR1D1 (nuclear receptor subfamily 1 group D member 1)
- SOX11 (SRY-box transcription factor 11)
- TMEM98 (transmembrane protein 98)

Identifier: GO:0014014
Synonyms: down regulation of gliogenesis; down-regulation of gliogenesis; downregulation of gliogenesis
Parent terms: is a regulation of gliogenesis; is a negative regulation of neurogenesis
Regulates: negatively regulates gliogenesis
Child terms with annotated genes: negative regulation of glial cell differentiation (7); negative regulation of glial cell proliferation (2); negative regulation of oligodendrocyte progenitor proliferation (1)
